# blood vessel morphogenesis

Organism: Sus scrofa
Source: Gene Ontology annotations
Aspect: biological process
Evidence codes: IBA biological aspect of ancestor; IEA electronic annotation; ISS sequence or structural similarity

The process in which the anatomical structures of blood vessels are generated and organized. The blood vessel is the vasculature carrying blood.

Genes annotated directly (4):
- SYK (spleen associated tyrosine kinase): involved in, IEA; ISS
- EFNB2 (ephrin B2): involved in, IBA; IEA
- LOX (lysyl oxidase): involved in, IEA; ISS
- LAMA1 (laminin subunit alpha 1): involved in, IBA

Genes annotated directly: involved in, IEA (7):
- COL4A1 (collagen type IV alpha 1 chain)
- CYP1B1 (cytochrome P450 family 1 subfamily B member 1)
- FOXN1 (forkhead box N1)
- GDF2 (growth differentiation factor 2)
- RASA1 (RAS p21 protein activator 1)
- TGFBR2 (transforming growth factor beta receptor 2)
- THBS1 (thrombospondin 1)

Further genes annotated to more specific terms (159):
A0A5G2QHX1, JMJD6, NOX1, ITGA5, CD34, APOLD1, APLNR, EDN2, SFRP2, ACKR3, NRARP, CCM2, NPR2, CDH13, PDGFRB, AMOTL1, TBX20, FOXH1, ITGB1, RAMP1, RASIP1, NRCAM, LOC106504268, CD93, SRF,
CCM2L, NCL, PLXND1, HES1, RAMP2, E2F7, HOXA1, TEK, VEGFB, CHRD, FOXF1, PKNOX1, EPGN, PAXIP1, GPR15LG, TGFBR1, ITGAV, SCG2, GREM1, ADM, FLT4, CCN3, COL18A1, ITGA2B, MED1,
S1PR1, MEIS3, PDCL3, ANGPT2, EMCN, ANG, MMRN2, CLEC14A, SMAD7, IL18, SOX4, SOX17, MIA3, HOXA3, AGGF1, HAS2, NDNF, CUL7, SAT1, E2F8, YWHAZ, PTK2B, WT1, LOXL2, TCF21,
NRP1, GPR15, EFEMP2, VEGFD, HOXA7, LRP2, PTPRB, SEMA3E, HEY2, EPHB4, NAXE, PROX1, SLIT2, JAM3, EHD4, TGFB1, KDR, GPLD1, TMEM201, EGFL7, IGFBP7, HPSE, LEP, FLT1, EGF,
FBN1, MINAR2, GLMN, CALCRL, NRP2, SERPINE1, EDNRA, ANGPT1, ROBO4, VEGFC, GJA5, MYLK, ANGPTL3, SOX18, ADGRA2, HEY1, EPHB2, EIF2AK3, VEGFA, HOXB3, AMOTL2, ADTRP, ROBO1, MYH9, EDN1,
ENG, TBX4, AMOT, ADM2, ME3, PDGFRA, I3LUB6, GAB1, PANK2, NOTCH1, EPHA2, TFAP2B, STRA6, PGF, EPHB1, OTULIN, HOXB13, CFC1, SPRED1, EGFL8, DLL4, MICALL1, EPHB3, NPPC, RECK,
TGFBI, LEPR, ACVRL1, JAG1, LRP5, DLL1, PIK3R3, SLC31A1, RSPO3

Identifier: GO:0048514
Parent terms: is a tube morphogenesis; part of blood vessel development
Child terms with annotated genes: angiogenesis (128); vasculogenesis (26); artery morphogenesis (25); venous blood vessel morphogenesis (5); coronary vasculature morphogenesis (6); retinal blood vessel morphogenesis (4); glomerulus vasculature morphogenesis (3); blood vessel lumenization (1)
